GO term: regulation of cell shape
Species: Saccharomyces cerevisiae S288C
Database: Gene Ontology annotations
Description: Any process that modulates the surface configuration of a cell.
Identifier: GO:0008360
Parent terms: is a regulation of cell morphogenesis; is a regulation of biological quality
Aspect: biological process
Evidence codes: IBA biological aspect of ancestor; IGI genetic interaction; IMP mutant phenotype

Genes annotated directly (5):
- KEL1 (Kel1p): involved in, IMP PMID:9786949; IBA
- GLC7 (type 1 serine/threonine-protein phosphatase catalytic subunit GLC7): involved in, IGI with BUD14 (happens during single-celled organism vegetative growth phase) PMID:12477789
- RHO5 (Rho family GTPase RHO5): involved in, IBA
- BUD14 (protein phosphatase regulator BUD14): involved in, IGI with GLC7 (happens during single-celled organism vegetative growth phase) PMID:12477789
- KEL2 (Kel2p): involved in, IBA
